GO term: modulation of chemical synaptic transmission
Species: Drosophila melanogaster
Database: Gene Ontology annotations
Description: Any process that modulates the frequency or amplitude of synaptic transmission, the process of communication from a neuron to a target (neuron, muscle, or secretory cell) across a synapse. Amplitude, in this case, refers to the change in postsynaptic membrane potential due to a single instance of synaptic transmission.
Identifier: GO:0050804
Synonyms: regulation of chemical synaptic transmission; regulation of synaptic transmission
Parent terms: is a regulation of trans-synaptic signaling
Regulates: regulates chemical synaptic transmission
Child terms with annotated genes: regulation of synaptic transmission, cholinergic (22); regulation of synaptic transmission, dopaminergic (3); regulation of synaptic transmission, GABAergic (2); regulation of neurotransmitter secretion (34); regulation of synaptic plasticity (36); negative regulation of synaptic transmission (19); positive regulation of synaptic transmission (24); regulation of synaptic transmission, glutamatergic (9); rhythmic synaptic transmission (2); regulation of synaptic activity (16); modulation of excitatory postsynaptic potential (1); presynaptic modulation of chemical synaptic transmission (5); regulation of translation at synapse, modulating synaptic transmission (2); regulation of neuromuscular synaptic transmission (29)
Aspect: biological process
Evidence codes: IBA biological aspect of ancestor; IEA electronic annotation; IMP mutant phenotype; NAS non-traceable author statement

Genes annotated directly (14):
- Dyb (Dystrobrevin): involved in, IEA
- scramb1 (scramblase 1): involved in, IMP PMID:16606691
- dah (discontinuous actin hexagon): involved in, IEA
- cpx (complexin): involved in, IMP PMID:20678575; IMP PMID:23159779; IBA
- slo (slowpoke): involved in, IEA
- BTBD9 (BTB (POZ) domain containing 9): involved in, IBA; IEA
- Pka-C1 (Protein kinase, cAMP-dependent, catalytic subunit 1): involved in, IMP PMID:11287463
- rl (rolled): involved in, IMP PMID:19144852
- pum (pumilio): involved in, IMP PMID:15470135
- Slob (Slowpoke binding protein): involved in, NAS PMID:9539129
- mr (morula): involved in, IMP PMID:15550251
- cdm (cadmus): involved in, IMP PMID:19403829
- Atg1 (Autophagy-related 1): involved in, IMP PMID:19144852
- scramb2 (scramblase 2): involved in, IMP PMID:16606691

Genes annotated directly: involved in, IBA (26):
- Ir93a (Ionotropic receptor 93a)
- Ir8a (Ionotropic receptor 8a)
- Ir25a (Ionotropic receptor 25a)
- Nlg1 (Neuroligin 1)
- Grik (grik)
- clumsy (clumsy)
- Ir76b (Ionotropic receptor 76b)
- GluRIID (Glutamate receptor IID)
- Nlg4 (Neuroligin 4)
- Nmdar2 (NMDA receptor 2)
- Ir21a (Ionotropic receptor 21a)
- RhoGAP1A (Rho GTPase activating protein at 1A)
- GluRIIA (Glutamate receptor IIA)
- Ir75d (Ionotropic receptor 75d)
- park (parkin)
- KaiR1D (Kainate-type ionotropic glutamate receptor subunit 1D)
- GluRIIC (Glutamate receptor IIC)
- Nlg3 (Neuroligin 3)
- CG8726 (uncharacterized protein)
- GluRIIE (Glutamate receptor IIE)
- Ir64a (Ionotropic receptor 64a)
- Nlg2 (Neuroligin 2)
- GluRIB (Glutamate receptor IB)
- GluRIA (Glutamate receptor IA)
- GluRIIB (Glutamate receptor IIB)
- vlc (vulcan)

Further genes annotated to more specific terms (122):
- wgn (wengen)
- dysc (dyschronic)
- Src64B (Src oncogene at 64B)
- Syt1 (Synaptotagmin 1)
- alpha-Spec (alpha Spectrin)
- na (narrow abdomen)
- Arc1 (Activity-regulated cytoskeleton associated protein 1)
- Fife (fife)
- CaMKII (Calcium/calmodulin-dependent protein kinase II)
- Snap25 (Synaptosomal-associated protein 25kDa)
- Csp (Cysteine string protein)
- Syt7 (Synaptotagmin 7)
- shi (shibire)
- Rab3-GAP (Rab3 GTPase activating protein)
- Cdc42 (Cell division cycle 42)
- BicD (Bicaudal D)
- egr (eiger)
- VGlut (Vesicular glutamate transporter)
- Sytalpha (Synaptotagmin alpha)
- witty (without maturity)
- CG31676 (uncharacterized protein)
- cv-c (crossveinless c)
- atilla (atilla)
- chico (chico)
- CG6329 (uncharacterized protein)
- cac (cacophony)
- TkR99D (Tachykinin-like receptor at 99D)
- Ekar (Eye-enriched kainate receptor)
- CASK (CASK)
- spas (spastin)
- crok (crooked)
- Syt4 (Synaptotagmin 4)
- mGluR (metabotropic Glutamate Receptor)
- stg1 (stargazin-like protein)
- Dcp-1 (Death caspase-1)
- jeb (jelly belly)
- Sol1 (Sol1)
- mop (myopic)
- Nadsyn (NAD synthetase)
- Mctp (Multiple C2 domain and transmembrane region protein)
- Ank2 (Ankyrin 2)
- stas (Stasimon)
- Sh (Shaker)
- qvr (quiver)
- ppk16 (pickpocket 16)
- CG1909 (uncharacterized protein)
- FMRFaR (FMRFamide Receptor)
- homer (homer)
- crim (crimpled)
- rtv (retroactive)
- rt (rotated abdomen)
- twit (target of wit)
- NT1 (Neurotrophin 1)
- GABA-B-R2 (metabotropic GABA-B receptor subtype 2)
- ppk11 (pickpocket 11)
- bou (boudin)
- Nmnat (Nicotinamide mononucleotide adenylyltransferase)
- comt (comatose)
- Fas2 (Fasciclin 2)
- PGRP-LC (Peptidoglycan recognition protein LC)
- Pi3K92E (Phosphatidylinositol 3-kinase 92E)
- NFAT (NFAT nuclear factor)
- CG6583 (uncharacterized protein)
- Rab3 (Rab3)
- Frq1 (Frequenin 1)
- ohgt (ohgata)
- gsb (gooseberry)
- mir-1017 (mir-1017 stem loop)
- hiw (highwire)
- bero (belly roll)
- Plc21C (Phospholipase C at 21C)
- sky (skywalker)
- Sod2 (Superoxide dismutase 2 (Mn))
- CG7781 (uncharacterized protein)
- brp (bruchpilot)
- Syp (Syncrip)
- Eaat1 (Excitatory amino acid transporter 1)
- Dys (Dystrophin)
- Csk (C-terminal Src kinase)
- Cat (Catalase)
- CG14401 (uncharacterized protein)
- Toll-6 (Toll-6)
- Rim (Rab3 interacting molecule)
- Dysb (Dysbindin)
- Pten (Phosphatase and tensin homolog)
- gbb (glass bottom boat)
- CG31675 (uncharacterized protein)
- CG14275 (uncharacterized protein)
- Thor (thor)
- Src42A (Src oncogene at 42A)
- CG11155 (uncharacterized protein)
- CG9338 (uncharacterized protein)
- mir-1000 (mir-1000 stem loop)
- spz5 (spatzle 5)
- Rdl (Resistant to dieldrin)
- Frq2 (Frequenin 2)
- dj-1beta (dj-1beta)
- SH3PX1 (SH3 and PX domain containing 1)
- FMRFa (FMRFamide)
- CG8501 (uncharacterized protein)
- Smn (survival motor neuron)
- nemy (no extended memory)
- Shab (Shaker cognate b)
- Tomosyn (tomosyn)
- Sap47 (Synapse-associated protein 47kD)
- Tip60 (Tat interactive protein 60kDa)
- Galphaq (G protein alpha subunit q)
- SLC22A (SLC22A family member)
- Alk (Anaplastic lymphoma kinase)
- Sod1 (Superoxide dismutase 1)
- Dg (Dystroglycan)
- Rap1 (Rap1 GTPase)
- Neurochondrin (neurochondrin)
- Ih (I[[h]] channel)
- Fmr1 (Fragile X messenger ribonucleoprotein 1)
- Exn (Ephexin)
- Rab3GAP1 (RAB3 GTPase activating protein subunit 1)
- kek6 (kekkon 6)
- mir-124 (mir-124 stem loop)
- Akt (Akt kinase)
- Fbxl4 (F box and leucine-rich-repeat gene 4)
- beta-Spec (beta Spectrin)
